# AXL+SIGLEC6+ dendritic cell, Blood

Organism: Homo sapiens
Source: CellMarker 2.0
Tissue: Blood
Condition: normal

Marker genes (85):
- ACP3 (acid phosphatase 3): reported as ACPP; single-cell sequencing (PMID 28428369)
- ADAM33 (ADAM metallopeptidase domain 33): single-cell sequencing (PMID 28428369)
- AK125727: single-cell sequencing (PMID 28428369)
- ALDH2 (aldehyde dehydrogenase 2 family member): single-cell sequencing (PMID 28428369)
- APEX1 (apurinic/apyrimidinic endodeoxyribonuclease 1): single-cell sequencing (PMID 28428369)
- ARHGAP18 (Rho GTPase activating protein 18): single-cell sequencing (PMID 28428369)
- ATF5 (activating transcription factor 5): single-cell sequencing (PMID 28428369)
- ATP2B4 (ATPase plasma membrane Ca2+ transporting 4): single-cell sequencing (PMID 28428369)
- AXL (AXL receptor tyrosine kinase): single-cell sequencing (PMID 28428369)
- BAIAP2 (BAR/IMD domain containing adaptor protein 2): single-cell sequencing (PMID 28428369)
- BHLHE40 (basic helix-loop-helix family member e40): single-cell sequencing (PMID 28428369)
- BIN1 (bridging integrator 1): single-cell sequencing (PMID 28428369)
- CCND3 (cyclin D3): single-cell sequencing (PMID 28428369)
- CD22 (CD22 molecule): single-cell sequencing (PMID 28428369)
- CD300LB (CD300 molecule like family member b): single-cell sequencing (PMID 28428369)
- CD300LG (CD300 molecule like family member g): single-cell sequencing (PMID 28428369)
- CD5 (CD5 molecule): single-cell sequencing (PMID 28428369)
- CD72 (CD72 molecule): single-cell sequencing (PMID 28428369)
- CDH1 (cadherin 1): single-cell sequencing (PMID 28428369)
- CDKN1A (cyclin dependent kinase inhibitor 1A): single-cell sequencing (PMID 28428369)
- CEP95 (centrosomal protein 95): single-cell sequencing (PMID 28428369)
- COQ7 (coenzyme Q7, hydroxylase): single-cell sequencing (PMID 28428369)
- CTSW (cathepsin W): single-cell sequencing (PMID 28428369)
- CX3CR1 (C-X3-C motif chemokine receptor 1): single-cell sequencing (PMID 28428369)
- CXCR2 (C-X-C motif chemokine receptor 2): single-cell sequencing (PMID 28428369)
- DAB2 (DAB adaptor protein 2): single-cell sequencing (PMID 28428369)
- DPYSL2 (dihydropyrimidinase like 2): single-cell sequencing (PMID 28428369)
- ENTPD7 (ectonucleoside triphosphate diphosphohydrolase 7): single-cell sequencing (PMID 28428369)
- GGTA1 (glycoprotein alpha-galactosyltransferase 1 (inactive)): reported as GGTA1P; single-cell sequencing (PMID 28428369)
- GNAQ (G protein subunit alpha q): single-cell sequencing (PMID 28428369)
- GPR146 (G protein-coupled receptor 146): single-cell sequencing (PMID 28428369)
- HIP1 (huntingtin interacting protein 1): single-cell sequencing (PMID 28428369)
- IRF4 (interferon regulatory factor 4): single-cell sequencing (PMID 28428369)
- KLF12 (KLF transcription factor 12): single-cell sequencing (PMID 28428369)
- KLF4 (KLF transcription factor 4): single-cell sequencing (PMID 28428369)
- LAX1 (lymphocyte transmembrane adaptor 1): single-cell sequencing (PMID 28428369)
- LGMN (legumain): single-cell sequencing (PMID 28428369)
- LTK (leukocyte receptor tyrosine kinase): single-cell sequencing (PMID 28428369)
- MECR (mitochondrial trans-2-enoyl-CoA reductase): single-cell sequencing (PMID 28428369)
- MED12L (mediator complex subunit 12L): single-cell sequencing (PMID 28428369)
- MGLL (monoglyceride lipase): single-cell sequencing (PMID 28428369)
- MRPS6 (mitochondrial ribosomal protein S6): single-cell sequencing (PMID 28428369)
- MYH11 (myosin heavy chain 11): single-cell sequencing (PMID 28428369)
- MYO1E (myosin IE): single-cell sequencing (PMID 28428369)
- NDRG1 (N-myc downstream regulated 1): single-cell sequencing (PMID 28428369)
- NIBAN1 (niban apoptosis regulator 1): reported as FAM129A; single-cell sequencing (PMID 28428369)
- OTULINL (OTU deubiquitinase with linear linkage specificity like): reported as FAM105A; single-cell sequencing (PMID 28428369)
- PIM2 (Pim-2 proto-oncogene, serine/threonine kinase): single-cell sequencing (PMID 28428369)
- PLAAT3 (phospholipase A and acyltransferase 3): reported as PLA2G16; single-cell sequencing (PMID 28428369)
- PLAC8 (placenta associated 8): single-cell sequencing (PMID 28428369)
- PPP1R14A (protein phosphatase 1 regulatory inhibitor subunit 14A): single-cell sequencing (PMID 28428369)
- PTGDS (prostaglandin D2 synthase): single-cell sequencing (PMID 28428369)
- RAD1 (RAD1 checkpoint DNA exonuclease): single-cell sequencing (PMID 28428369)
- RBL1 (RB transcriptional corepressor like 1): single-cell sequencing (PMID 28428369)
- RNASEL (ribonuclease L): single-cell sequencing (PMID 28428369)
- RNF141 (ring finger protein 141): single-cell sequencing (PMID 28428369)
- RUNX2 (RUNX family transcription factor 2): single-cell sequencing (PMID 28428369)
- S100A10 (S100 calcium binding protein A10): single-cell sequencing (PMID 28428369)
- SCN9A (sodium voltage-gated channel alpha subunit 9): single-cell sequencing (PMID 28428369)
- SEPT6': single-cell sequencing (PMID 28428369)
- SIGLEC1 (sialic acid binding Ig like lectin 1): single-cell sequencing (PMID 28428369)
- SIGLEC6 (sialic acid binding Ig like lectin 6): single-cell sequencing (PMID 28428369)
- SIMC1 (SUMO interacting motifs containing 1): single-cell sequencing (PMID 28428369)
- SLC20A1 (solute carrier family 20 member 1): single-cell sequencing (PMID 28428369)
- SLC35H1 (solute carrier family 35 member H1): single-cell sequencing (PMID 28428369)
- SLC41A2 (solute carrier family 41 member 2): single-cell sequencing (PMID 28428369)
- SLC4A3 (solute carrier family 4 member 3): single-cell sequencing (PMID 28428369)
- SNRNP25 (small nuclear ribonucleoprotein U11/U12 subunit 25): single-cell sequencing (PMID 28428369)
- SOX4 (SRY-box transcription factor 4): single-cell sequencing (PMID 28428369)
- SP4 (Sp4 transcription factor): single-cell sequencing (PMID 28428369)
- STAG3L4 (STAG3 cohesin complex component like 4 (pseudogene)): single-cell sequencing (PMID 28428369)
- STX18 (syntaxin 18): single-cell sequencing (PMID 28428369)
- SUCLA2 (succinate-CoA ligase ADP-forming subunit beta): single-cell sequencing (PMID 28428369)
- SUSD1 (sushi domain containing 1): single-cell sequencing (PMID 28428369)
- TBC1D9 (TBC1 domain family member 9): single-cell sequencing (PMID 28428369)
- THBD (thrombomodulin): single-cell sequencing (PMID 28428369)
- TNFSF12 (TNF superfamily member 12): single-cell sequencing (PMID 28428369)
- TNNI2 (troponin I2, fast skeletal type): single-cell sequencing (PMID 28428369)
- TSEN54 (tRNA splicing endonuclease subunit 54): single-cell sequencing (PMID 28428369)
- TXN (thioredoxin): single-cell sequencing (PMID 28428369)
- UPK3A (uroplakin 3A): single-cell sequencing (PMID 28428369)
- USF2 (upstream transcription factor 2, c-fos interacting): single-cell sequencing (PMID 28428369)
- VASH1 (vasohibin 1): single-cell sequencing (PMID 28428369)
- ZEB1 (zinc finger E-box binding homeobox 1): single-cell sequencing (PMID 28428369)
- ZNF789 (zinc finger protein 789): single-cell sequencing (PMID 28428369)

Cell Ontology: CL:0001056
Papers: Single-cell RNA-seq reveals new types of human blood dendritic cells, monocytes, and progenitors. Science (New York, N.Y.) 2017 (PMID 28428369)
